Regulation of PTEN mRNA translation
Homo sapiens, Harmonizome dataset Reactome Pathways 2024

Link: https://reactome.org/PathwayBrowser/#/R-HSA-8943723
Set type: pathway
Association: protein-pathway associations from curated pathways
Measurement: association by literature curation

Genes (11):
- PTEN (phosphatase and tensin homolog)
- VAPA (VAMP associated protein A)
- AGO4 (argonaute RISC component 4)
- TNRC6C (trinucleotide repeat containing adaptor 6C)
- AGO3 (argonaute RISC catalytic component 3)
- CNOT6L (CCR4-NOT transcription complex subunit 6 like)
- TNRC6A (trinucleotide repeat containing adaptor 6A)
- MOV10 (Mov10 RNA helicase)
- AGO1 (argonaute RISC component 1)
- TNRC6B (trinucleotide repeat containing adaptor 6B)
- AGO2 (argonaute RISC catalytic component 2)
